Organism: Aspergillus nidulans FGSC A4
Source: Gene Ontology annotations
Aspect: biological process
Evidence codes: IBA biological aspect of ancestor; IMP mutant phenotype

Genes annotated directly (1):
- avaA: acts upstream of or within, IMP PMID:22456509

Genes annotated directly: involved in, IBA (5):
ANIA_02461, ANIA_03100, ANIA_08723, ANIA_10791, digA

Further genes annotated to more specific terms (5):
- ANIA_03061 (AAA family ATPase VPS4)
- ANIA_06898 (ESCRT-III subunit protein DID4)
- ANIA_06920 (ESCRT-III subunit protein VPS24)
- atg15 (triglyceride lipase ATG15)
- snf7

GO term: endosome organization
A process that is carried out at the cellular level which results in the assembly, arrangement of constituent parts, or disassembly of endosomes.
Identifier: GO:0007032
Synonyms: endosome organisation
Parent terms: is a vesicle organization; part of endomembrane system organization
Child terms with annotated genes: multivesicular body organization (2); intralumenal vesicle formation (4)
